# Lathyrism

Organism: Homo sapiens
Source: Enrichr library Rare Diseases AutoRIF Gene Lists
Set type: genes associated with a disease
Resource: https://amp.pharm.mssm.edu/geneshot/

Genes (30):
- ABO (ABO, alpha 1-3-N-acetylgalactosaminyltransferase and alpha 1-3-galactosyltransferase)
- BAD (BCL2 associated agonist of cell death)
- BOLL (boule RNA binding protein)
- BORA (BORA aurora kinase A activator)
- CA2 (carbonic anhydrase 2)
- COL1A1 (collagen type I alpha 1 chain)
- DAP (death associated protein)
- DPT (dermatopontin)
- ERG (ETS transcription factor ERG)
- FBN1 (fibrillin 1)
- FRY (FRY microtubule binding protein)
- G6PD (glucose-6-phosphate dehydrogenase)
- HIF1A (hypoxia inducible factor 1 subunit alpha)
- HMOX1 (heme oxygenase 1)
- HP (haptoglobin)
- ITCH (itchy E3 ubiquitin protein ligase)
- KL (klotho)
- LEPR (leptin receptor)
- LOX (lysyl oxidase)
- MAL (mal, T cell differentiation protein (MAL blood group))
- MICA (MHC class I polypeptide-related sequence A)
- NARS1 (asparaginyl-tRNA synthetase 1)
- PALM (paralemmin)
- PDC (phosducin)
- PREP (prolyl endopeptidase)
- PRKN (parkin RBR E3 ubiquitin protein ligase)
- PTGS2 (prostaglandin-endoperoxide synthase 2)
- SACS (sacsin molecular chaperone)
- STH (saitohin)
- TGFB1 (transforming growth factor beta 1)
